Organism: Homo sapiens
Source: Harmonizome dataset GeneRIF Biological Term Annotations
Set type: biological term
Association: gene-biological term associations from literature-supported statements describing functions of genes
Measurement: association by literature curation

Genes (11):
- CNR2 (cannabinoid receptor 2)
- CTCF (CCCTC-binding factor)
- GHR (growth hormone receptor)
- GRN (granulin precursor)
- ITGA2B (integrin subunit alpha 2b)
- ITGB3 (integrin subunit beta 3)
- MIR196A1 (microRNA 196a-1)
- MIR659 (microRNA 659)
- OPRD1 (opioid receptor delta 1)
- OPRK1 (opioid receptor kappa 1)
- TARDBP (TAR DNA binding protein)

Gene set: bindingsite
